# amfr

Organism: Homo sapiens
Source: Harmonizome dataset GeneRIF Biological Term Annotations
Set type: biological term
Association: gene-biological term associations from literature-supported statements describing functions of genes
Measurement: association by literature curation

autocrine motility factor receptor, E3 ubiquitin protein ligase. This locus encodes a glycosylated transmembrane receptor. Its ligand, autocrine motility factor, is a tumor motility-stimulating protein secreted by tumor cells. The encoded receptor is also a member of the E3 ubiquitin ligase family of proteins. It catalyzes ubiquitination and endoplasmic reticulum-associated degradation of specific proteins. [provided by RefSeq, Feb 2012] (NCBI Entrez Gene Database, 267)

Genes (3):
- AMFR (autocrine motility factor receptor)
- GPI (glucose-6-phosphate isomerase)
- RHOC (ras homolog family member C)
